Organism: Homo sapiens
Source: Harmonizome dataset GAD Gene-Disease Associations
Set type: disease
Association: gene-disease associations curated from genetic association studies
Measurement: genetic association by data aggregation from genome-wide association and other genetic association studies

Genes (9):
CYP1A1, CYP2E1, ERCC2, GSTM1, GSTM3, GSTT1, NAT2, XRCC1, XRCC3

Gene set: head and neck neoplasms; neoplasms, multiple primary
disease cluster belonging to disease group cancer (Genetic Association Database)
